Organism: Homo sapiens
Source: Harmonizome dataset CCLE Cell Line Gene Expression Profiles
Set type: cell line
Association: gene-cell line associations by differential expression of gene across cell lines
Measurement: gene expression by microarray

High expression (177):
FLJ31356, LOC100147773, FAM218A, ZNF551, MIR4453HG, FRMD6-AS1, ACP6, LOC257396, LRRN1, CTPS2, CAHM, LOC644656, LOC388692, KHDC4, TSC22D1-AS1, LINC00471, LOC100272217, PEX11B, PIGW, SMG5, TRIM52, CGN, ANKRD30BL, SLFN13, CIART,
SEC24B-AS1, ASH1L, TCHH, RASA1, LOC643085, NUDT17, ZNF304, ZEB1-AS1, COL28A1, POGK, LINC00472, STYK1, VMP1, APH1A, PPP3CA-DT, GUSBP5, RAPH1, PYGO2, PWWP2A, UHMK1, TIGD1, DIDO1, LOC100289230, FZD7, USP40,
FLJ37201, PHF12, WFDC10B, AFDN, ST7-AS1, SYAP1, PIGM, LOC100132356, LOC100130992, SCML1, PIAS3, ZNF319, MMD, DUSP12, EID2B, NCSTN, POLR1HASP, NBR1, SLC37A2, MAEA, UBA6, NABP1, LOC400692, RNF115, LOC100270804,
HCG4, SCRN3, DCAF8, C4orf36, REPS2, ZNF419, GUSBP1, CAB39, NRP1, CST6, PMEPA1, AFDN-DT, AREL1, MRPL24, TNFSF11, LOC554206, LOC100507634, FLJ38717, TMUB2, CCDC142, PRPF3, VEZF1, SNHG20, PRORSD1P, LOC100507283,
PEX19, RASSF10, GOSR1, RPE, FBXL8, LOC642852, C6orf52, NEAT1, CLTC, BEAN1, ZBED8, ADGRF1, ODAPH, COL4A4, TMEM92, FBXO38, SLC25A44, NUBPL, CMTR2, NKAIN4, CLCF1, ADGRF4, RIT1, NET1, HSF2BP,
ZNF805, SLC22A3, LOC100129917, TMEM200B, ZNF778, NPEPPS, INSIG2, MMP9, ST6GALNAC5, FBXL2, MGC45800, MKS1, ATOH7, FCRLB, TANC2, PDE10A, KLHL5, GGNBP2, SMURF2, PHKB, ZNF134, TUFT1, MED7, SLC35F5, ACO1,
FN3KRP, ZNF776, COL4A3, ITGA2, CDC42EP3, GALNT7, LOC728819, HNMT, MFSD8, TIGD7, CA10, BCL9, WDFY3, RAB42, RBMS2, TMEM106A, SFTA2, ACACA, TPD52L2, MAMDC2, TIPARP-AS1, TRIM47, ZNF518B, SVIL, TXNIP,
ARHGEF11, PLD5

Low expression (1556):
CXCL17, CASR, PTCH2, DIPK2B, TRAV30, MPZ, CLDN19, ASMTL-AS1, PIK3CD-AS1, RHEX, DUOXA1, B4GALNT3, SLC6A17, MYOZ3, ASPG, ZNF81, LOC100129935, POU2AF2, CD5, TAS2R40, NTRK3, GLP1R, NCR3, AVPR2, SPRR2G,
CABP4, POM121L12, TNKS, C11orf42, CD52, GFRA4, SIGLEC5, GRIN1, SOX21, CD1E, AIF1, TIPE2, RTBDN, NOTUM, KCNS2, C7orf33, VWA3A, CACNA1F, ATP2B3, SLC28A1, AQP6, CPB1, KCNS1, LOC100505978, TDRG1,
ELK1, BMP15, CALCA, PTGIR, INPP5D, S1PR4, CRX, TTBK1, CD4, CHRNB2, NOX1, IL25, CLDN6, HAAO, CACNA1G, C8orf74, CIROZ, ACVRL1, COL5A3, SEZ6L, NPB, SPATA32, PTPN7, P2RX2, DLEC1,
DKFZP434A062, SMOC1, ATP13A4, CHRNA4, CADM3, SNCAIP, FZD4, PRRG3, FAM178B, MYL10, CFAP74, TNFSF8, FAM124B, IFNG, EXOC3L2, SFRP2, CD79A, GIPC3, MS4A6A, NXPE1, PLIN1, TM4SF5, GJC2, AVPR1A, EMX2OS,
SLC11A1, TMPRSS15, CRYGC, PAMR1, FAM3D, TMEM151B, HRH3, RETNLB, KCNK7, TRIM15, C11orf16, MYLK2, SLC22A8, CD28, F5, DIO3OS, ARHGAP36, PTGDS, HBQ1, OR51B2, RHO, HCCAT5, INKA1, GPR35, LOC441601,
ICOSLG, SYT2, USH1C, LOC100652911, TSKS, ZNF558, ZDHHC19, SACS-AS1, LOC100506319, PTGER3, SOX10, TRAC, SVEP1, INS, NTM, TRIM67, LOC283194, ART1, STUM, SLC5A1, LOC340107, DQX1, SIGLEC16, GOLGA6L2, KLK8,
TLX2, ARSF, KLK4, SLC7A8, ADAMTS8, TP53AIP1, FZD9, AEBP1, BTNL8, PSD2, NKD1, TACR1, KIR2DS4, LGI4, GYPA, CD79B, FRZB, KLK11, GRIA1, XIRP1, LRRC25, KCNE2, APOBEC3D, GPR15LG, GRIP2,
LOC729173, SPEM1, ARID5B, IQSEC3, DSC1, MESP2, NPM2, KRT33B, NEU3, WDR93, APOBEC2, GRPR, IRF4, HRG, MYO15A, SLC10A1, CMKLR1, CLDN10, PTPRN2, MC3R, TMEM132C, ASB10, CLPB, CTRB2, GPR62,
MS4A4A, PRR34, BSND, CLCA4, RASAL3, SYN3, RNF122, TEX44, NR1I2, SLC17A7, MIR1-1HG, ADAM29, PDE7B, IL9, CIRBP-AS1, TSNARE1, ZNF852, PLCXD1, SEC14L3, SCRG1, TTC16, GPR26, MYLK3, TEX22, CSDC2,
CLEC4F, ACAN, KCNK9, KLRD1, PLIN5, HMX1, RHOJ, CCL4, AMN, SRRM4, DHRS9, C10orf90, PEX5L-AS2, SFRP5, CRTC1, GFRA2, GARIN4, SIT1, CFAP47, PAX5, MXRA8, ASB16, PLEKHA4, RIBC1, NKX2-5,
ENPP3, FUT7, PRKACG, SLC19A3, GAS2L2, DPPA5, PZP, LOC286083, SGCD, KLF15, AIRE, MASP1, ZNF219, OR2F2, LILRB2, SCUBE1, LOC284648, CAMKV, MYH4, AVPR1B, LMOD1, CD40LG, EPO, TPD52L3, MPO,
HAVCR2, SLC7A4, CYP3A43, MC2R, PLA2G2D, TREML3P, TECTB, FEV, H1-8, KCNJ5, MYRF-AS1, SLC45A2, SSTR3, LY6G6D, CFAP100, HPX, TBX5, GHRLOS, HOXA2, MAP1A, MGAT3, SPATA31H1, PGLYRP4, ADGRL4, CD6,
NHLRC4, BEST1, TTLL10, GCSAM, TESPA1, B3GALT5-AS1, G6PC2, DMBT1, CD3E, BLK, TRPM2, MMP25, TRPC6, TBC1D29P, RFPL1, RNF151, PIGR, PSAPL1, PDIA2, WNT10B, TGM3, TMEM266, CCNP, UBE2DNL, ARC,
BEX1, COL11A2, IL37, SLC13A4, IRAG1-AS1, KIR2DL4, ABI3, PNPLA2, PTH2, MED11, HTR4, HIF3A, NTSR1, ESPN, CD53, HOXD3, TRAJ28, RNF17, CFAP221, LY86-AS1, CD84, VWA3B, SLC6A4, ELAPOR1, ITIH6,
MYO16, AMER1, CABP2, NMRK2, GCK, PTPN5, FERD3L, C20orf181, LOC100505478, WDFY4, KCTD19, FOXN4, CD300LB, LBP, SCN2B, KCNK10, TMOD4, SLC6A7, ST3GAL3, OCA2, DPYSL4, DNASE2B, STOML3, ZNF333, TAC3,
SCGB1D1, SYNPO2L, MIA2, PKNOX2, ENHO, GALNT8, GLYAT, CFP, GUCA1A, PRRT1, LOC284294, CNIH2, TMEM277P, CPS1-IT1, CACNA2D4, SLC6A20, SRD5A2, LINC00523, TEX13A, PTPRCAP, SEZ6, XGY2, SIGLEC1, BTNL3, MMP19,
SPRY3, SPTBN5, UTY, ABCG8, PRR35, DCSTAMP, SMYD1, SNX32, RBP4, RLBP1, LOC284933, ECSCR, GMNC, SLC25A3, SLC8A2, CD93, MOBP, ALLC, TMEM88, GPR4, CCL7, DISP3, SMR3A, BCL6B, ADORA1,
CACNG6, OXER1, CC2D2B, IGLV3-19, A1CF, LOC100506122, SRPK3, KRT32, PRELP, PRRX2, CDKN2B-AS1, HR, SLC1A2, PRSS55, SERPINB12, POMK, PPP1R3A, DLGAP1, PNMT, CCDC140, GNRHR, TTLL6, AGAP2, FOXL1, RCOR2,
NPC1L1, MS4A7, LINC02716, AXIN2, FOXC2, H1-7, MGC15705, SPINK4, TAFA5, CLEC4GP1, TAF1L, FIMP1, RPL3L, ABCC13, TNN, TIFAB, LOC100507194, LOC284395, PXT1, LOC400548, IFNL1, THY1, GZMB, IDE, OR3A3,
KIR3DL2, LINC00473, ELAVL3, FPR3, GJD2, SORCS3, HBB, C3orf49, NOBOX, CDX1, LOC143188, HPYR1, SIGLEC6, MYH1, TRPM6, VWF, VTN, SPMIP9, PIN1P1, ADM2, SERPINA9, ASIC4, GATA4, CPA2, PGK2,
INTS10, SIGLEC7, MEI1, LINC00574, CD247, TAL1, TMEM190, NOS1, PDE4A, PTGER1, CCDC60, SCML4, NIBAN3, NAALADL1, SLC7A3, SPAG5-AS1, KLK2, CCDC170, TERB1, LINC00320, EVI5L, CA9, CASQ2, IL3RA, IL2RG,
NPPA, NEUROD4, SLIT1, CYMP, NR4A3, VSIG4, LINC00494, NUTM1, FER1L6-AS1, STAR, ZFYVE9, PIP, ADH6, GGT6, RTP3, NLRP12, UCN3, INE1, ITGA8, CHRM4, CCR2, LOC100505515, SFTPC, CNTNAP4, CDHR5,
TMCC2, MOV10L1, CAPN9, KCNK16, HABP2, SEPTIN4, MUC2, CCL22, TREML2, LIX1, CUX2, SLC25A34, LOC100130264, TMEM72-AS1, DRD2, GTSF1L, LRTM1, BMP3, ALAS2, KSR1, CD1B, GPR3, CORO6, SLC22A12, CD34,
GGTA1P, SSUH2, CLEC4M, SPHKAP, ZNF683, CSPG4, LOC731424, CYP2E1, PNMA3, DSCR10, SCARA5, SCUBE2, GABRP, VIPR2, MAL, ECE2, FAM53C, TACR2, RPL13AP17, PRKCB, DELEC1, INSC, CXCR3, SRRM3, MTUS2,
TMEM100, KCNH4, ACOD1, SEL1L2, CYP2A6, TRAT1, GDPD5, FNDC5, RAB3A, KRT79, KCNQ1OT1, ITGB1BP2, CA5B, CNGB3, NMUR2, CCER1, CACNA1I, GLYCTK, SVOP, HAPLN1, TMEM119, KRTAP10-11, SLC6A19, SLC5A5, ITGAX,
FASLG, FMO2, ESR1, ECEL1, FLNB-AS1, NCR2, KLK13, TAMALIN, IL20, MGC34800, ACSBG1, MYCL, ABHD12B, GPR37L1, SOHLH1, PKP1, BAALC, HTRA3, ANKRD53, DKKL1, TMEM132D, TAGAP, RIPOR2, PTCRA, CLDN16,
LOC440173, DEFB124, GLIS1, KEL, MAGEC3, ZNF295-AS1, CBY2, PITX3, IGLV7-43, COL4A6, NLGN3, ADAMTS10, SLC15A1, SRY, SSTR4, OR51E1, KHDRBS2, CIMAP1A, CALHM5, DNAAF8, EEFSEC, IL3, GP2, UBXN10, SLCO1A2,
PRM2, LOC100506585, AIPL1, AJAP1, PECAM1, CLNK, TNFSF18, BPIFA1, LOC100505853, TAB1, CXorf58, KNG1, FSHB, PNMA8B, C1orf94, LOC100505664, LOC100507480, KCNJ1, SMCP, KCNA6, DNAH3, MRO, GDF10, SLC51A, CIB3,
KCNJ3, BRINP2, CES1P1, TAGLN3, CFAP206, BRSK1, CAMK2A, CFAP61, IGHV1-46, HTR3A, USP2, GHRL, PPP1R3F, KIF12, CIMAP1D, SCGN, ADGRF3, NDP, CACNA2D1, HCG22, ANGPTL2, MROH2B, CFAP107, LINC00589, LOC100130872,
GAB4, DGKG, POM121L9P, CCDC197, AFF2, ERVFRD-1, SCUBE3, CD244, GJD3, ODAD3, BTNL2, KRTAP8-1, TSPYL3, C16orf82, LOC285740, CPXM2, TEX35, ABO, OR2B6, LINC00347, CACNA1C, ITIH4, TNR, SLC5A11, FBN3,
GARIN6, LOC339352, RPH3A, PLEKHG7, FCRLA, REG1CP, CEND1, LYPD5, IHO1, NRXN1, EDAR, NXPH3, ARMC6, AMZ1, VNN3P, C11orf86, DAPL1, C20orf141, PCBP1-AS1, OFCC1, PLTP, CRB2, KCNJ4, LOC100505870, DDX3Y,
ERN2, CNR2, ESPNL, EWSAT1, NEUROD6, DCT, HGF, RHAG, SSC4D, NSUN4, CLCA1, CRYBA1, AGXT, TYRO3P, SLC23A3, DNALI1, LYNX1, MASP2, FUT2BP, VIT, GJA3, TULP2, PIWIL2, COPE, SARDH,
OR7C2, SPACA4, ANKRD24, CYP2C18, ADAMTS17, CD3D, KCNQ2, ZBED1, SPMIP5, PRSS36, SUN5, TPSD1, DYRK3, GLI1, P2RX1, LOC100652824, CAV3, CRP, ATP1B3, MROH2A, ACTN2, GFI1, IGHD, TRAV40, WNT4,
PRSS33, MYCBPAP, TUBB4A, ZFY, CELF3, CCR4, ARHGEF15, PARVG, FCER2, LRRC43, LAMB4, C20orf203, CARMN, TMEM95, THPO, OLIG2, ABCG5, RARB, ITIH2, MUC5B, SPRR4, DLL4, ASPN, CSF3, CPLX3,
CSNK1G2-AS1, HHLA1, LOC645188, DCN, LOC648691, KRTAP11-1, TREM2, LRRC32, LOC400655, GPBAR1, SLC1A6, TMEM161A, TPPP2, SGSM1, UGT1A6, IL38, SLURP1, CNDP1, TTN, SLC1A7, SRMS, SPON1, PTPRT, UBE2D4, TTLL9,
HDAC10, HOXD-AS2, SLITRK1, MAPKBP1, SOX14, PNLIPRP1, OR1I1, IQCF5, APOBEC4, SOX17, FAM47C, SLC6A2, DPEP3, DUSP13B, GJB4, COL9A1, POLR2F, TCL1A, UPB1, BEST2, CRYBB3, GLYATL2, ISLR, RSPO1, FGR,
GAPDHS, SMPD3, CD248, MEIOB, C11orf21, PIK3C2G, CTLA4, NR5A1, GPR21, KLK7, DYDC1, MS4A15, OVOL3, TRIM10, REEP2, CIDEB, ABCD1, ELOVL3, TRMU, ADARB2-AS1, SERPINB11, SLC24A2, H1-5, MPC2, PHF7,
SLC15A2, SPAG11B, CFAP410, IL16, CASZ1, TMEM235, LOC100130700, SLC22A7, PAGE4, PRG3, GH1, ALDH1L2, ANKRD26P3, SLC4A9, TERT, DKK4, EXD3, DNASE1L3, COL3A1, MCHR2, POU2F2, GAS7, GATM, LOC100128993, CACNG5,
LILRB3, SLC26A10P, IL2RB, TSSK3, LINC00410, CEBPE, AKR1A1, PRDM12, C1orf162, HAND1, SLCO2B1, MNMIP1, GDF2, DES, ZAN, PCSK4, FAM135B, DGCR5, IL36A, SMIM24, GTSF1, ASPA, CELA3A, TDRD5, JAGN1,
KRT74, CCDC42, LOC100506368, TREX2, POU6F2, PODN, MS4A14, CNGB1, CDH10, D21S2088E, LOC100506071, FANCD2OS, TSHB, PCYT1B, CD1A, ASIC5, TNFAIP6, C8A, TBXA2R, TPRXL, GPR132, MCHR1, MRAP, EAF2, WNT9B,
PRND, LYVE1, KIF25-AS1, MYH11, SLA2, LACRT, CSHL1, PCDHGC4, REXO6P, CYLC2, VWCE, LURAP1, INPP5B, COL26A1, GRM7, TNFRSF13B, LINC00184, EIF2B3, PANX3, DRC5, DNMT3L, GRM2, C12orf56, DTX2P1-UPK3BP1-PMS2P11, CEACAM21,
EGFLAM-AS2, CD80, REG4, LRRC17, PRR30, SELPLG, HCG9, ST8SIA3, ODF4, ANAPC5, KLK3, DCDC2B, B3GNT6, TG, HPSE2, CD7, HPCA, TUSC7, MUC5AC, GFRA3, MMP2, KLK15, KRTAP17-1, BCL2, DNAJC5B,
BCAN, DSCR4, SHE, PART1, NT5C1B, OR1Q1, APEX1, LOC100507403, LRTM2, CACNG3, ACAP1, CACNG8, OLAH, CPZ, CHRNA9, NPHP3-AS1, NTF3, GDF3, KCNB1, DBH-AS1, OR8G1, LGALS13, LILRB5, MFSD2A, GRIN2B,
CST8, HNF4A, KCNN1, NCKAP1L, MBD3L1, LOC574538, PIK3R5, FAM90A1, C10orf62, C10orf71, PSG2, LOC400794, HUS1B, LOC100506882, NECTIN1, IHH, HOXC8, PYGM, WNT11, TREML1, POU3F1, RBP2, APC2, ZFR2, PDX1,
GDPD2, DNAH6, IL17C, PLAC9, TAS2R39, KLK1, AOC4P, ACE, GNAT1, MOS, FYB1, OR8B8, UTS2, CBARP, SGSM3, TFDP3, MFSD12, ZNF865, PLCB2, MPI, ADAT3, CRB1, GNB1L, DRD3, LPAR3,
GLA, P2RX6, ANK1, MTMR8, LGI3, IGHE, CD5L, KCNC2, GNLY, CCDC163, MC5R, HEPACAM2, SELENOO, TAAR2, ZFY-AS1, OR10H2, ZNF221, CA5A, NHERF4, GIMAP1, ASB4, NTS, EDA2R, CRYAB, LOC155060,
ATP2A1, LOC100499194, GRM3, LOC440028, FGA, IZUMO2, LINC00163, MEGF11, CD33, MARCHF10, SAXO5, LOC100128176, LOC100506258, RCSD1, PMCHL2, FBXO39, TAL2, GPRC5D, SLC38A3, ZIM3, ACRV1, SLAMF8, PLB1, TMEM174, LINC02860,
PI3, CLEC4C, TAS2R7, DRC2, ANO4, SERPINA7, CFAP157, SCGB3A1, ZNF598, LOC100507530, GUCY2D, KLK14, SLC30A2, KCNAB2, STAC3, KCNAB1, SELP, TRIM50, CACNA1E, ZBTB37, PNPLA7, EVX1, PDZD4, LRIT1, TSHR,
KIF26B, FIBIN, XPNPEP2, CCR7, ATP2B2, LNP1, SPAM1, DHH, CCDC40, GJA5, DTNB, ADARB2, KLK10, NUP210L, PRDM14, PRDM11, OR52A1, SYNPR, SMO, LRRN4CL, WSCD2, HEMGN, KLRB1, ADAMTSL5, MPV17L2,
PSKH2, BARHL1, BPIFC, FAIM2, ARHGAP9, L3MBTL2, PLAAT5, MADCAM1, GABARAPL3, LRFN2, SRGAP3-AS2, DEFB118, MYH8, ATP6V1C2, CLEC1B, ADIPOQ, C16orf86, EQTN, RASGRF1, TNXB, GRIA3, FSCB, TFAP4, NLGN4Y, IPO13,
FGB, SNAI1, SOST, TSPEAR-AS2, SLC22A16, SPACA1, SLC22A23, ADORA2A-AS1, CNTN2, FGF6, RBP5, SLC22A14, MSI1, ERCC6L2-AS1, RARRES2, CRHR1, MGAT5, MDGA1, HLA-DOA, SYNDIG1L, CYTH4, SERPINA6, FILIP1, PAX1, POMC,
AMHR2, PLAC4, MRPL47, INKA2, C15orf61, OR51E2, LZTS1, IQCN, APOB, MUSK, SEMA6C, HOXC4, TNNC2, PEBP4, NANS, FGL1, TMCO5A, RBM46, TNF, TSGA13, HOXD4, ART5, LOC100507330, PGC, PERM1,
TEX11, VWA5B2, SLC5A10, ZBTB16, SERPINA2, C3P1, LHX9, TPTE, TXNDC2, LOC441025, TTC5, CIBAR1-DT, OMG, LRRC28, KRTAP4-6, MYOZ1, ZBTB20-AS1, CCDC70, HAUS7, SYNGR4, LOC100286922, CYTL1, NSMCE4A, NRXN2, MIR497HG,
CHN2, PAPPA2, CAPN13, LINC00593, CD19, SLC17A8, HAO2, LOC100128164, SPEF1, APOO, AZGP1P1, ADAMTSL1, TEKT5, BPIFB4, HMX2, NAT8B, APOA4, GDNF, CHAD, COL20A1, GNB3, MAP3K10, MFAP4, MYBPC3, OR10C1,
TMEM132E, LPIN3, IL1B, DYNLT2, DUSP18, PRL, LOC100506406, FYB2, ATF7, CD200, PPP1R1B, HNF1A, COXFA4L2, FBXO40, ABCC8, HOXA11, SERPINB10, TMED8, ANKS1B, GSC, SERPINB13, TNMD, LMOD3, SLC17A9, SYNGAP1,
KRT25, NOP56, LOC100652768, DRG1, OR2L2, CYP17A1, SBSPON, KLF14, AQP8, CFAP65, MAGEL2, KCNA5, PROK1, AADAC, LINC01599, FPR2, SLC39A14, HTR5A, LOC100505727, BRD7P3, SMCO3, KCNMB1, KLHDC8A, CXorf65, UCP3,
SLC30A8, KCNN3, CYP8B1, LARGE2, SLC34A3, NPR1, CELA1, WFDC9, CHRDL2, HGC6.3, SEMA6B, CSMD1, IZUMO4, CES4A, STKLD1, WNK2, RASL10A, S100A1, LILRA2, HBD, CFAP73, RGS6, MPPED1, STAP1, DNAH1,
C1QA, CMTM5, SAA3P, SNED1, CRYBB1, TSPAN11, KLK12, S1PR3, RBFOX1, LOC100128374, CATSPERZ, IL2RA, PAX3, SLC5A2, FLJ32154, LOC255654, TDH, ELN, PTGS1, POLR3H, CYYR1, LINC00445, EMID1, KRTAP4-1, SH2D1A,
CCDC63, SNX12, OPCML, MLIP, DDR2, TRPV2, CD300A, SPACA9, RORB, ADCY4, NR0B2, TTTY5, KASH5, BTG2, TRPC7, ACKR5, EDARADD, SPN, SLC18A3, SOSTDC1, ADAM18, USP9Y, ENDOU, TMEM272, TPSG1,
EPHA8, CMA1, MYOM3, PDGFRB, TMEM221, C14orf180, FOLR2, RD3, TFAP2D, OR5E1P, ADGRG5, SPX, HTR1B, NOTCH1, LOC100505711, UGT3A1, PPP1R14D, TMEM31, TCF15, CIMIP2B, LOC151121, SPATA6L, COL10A1, KDM8, CCNB1IP1,
LELP1, C6orf15, STMN4, CYBB, RASGEF1C, WFDC1, JSRP1, AWAT1, KDM5D, SPMAP2, WT1, PI16, CD101, GNAO1-AS1, POGLUT1, CHRD, KLK5, ZNF831, POLR2J4, KLRG1, DAD1, LINC00161, ZNF407, EVC2, EXTL3,
BMP10, CLDN20, OSBP2, TMC2, SRL, PYY2, SCN7A, ADIG, WNT8B, GLYATL1, WIZ, LOC728175, PYY, CDKL5, CSN3, ARVCF, PLPPR3, FAM222A, TSPEAR, LINC00486, HMBOX1, PWRN2, CDC20B, ELOF1, LST1,
HTR3C, NPAS1, PADI4, LRRC37A5P, SGIP1, TMEM207

Set: HCC1171
